Organism: Mus musculus (genes given as human orthologs)
Source: Harmonizome dataset MPO Gene-Phenotype Associations
Set type: phenotype
Association: gene-phenotype associations from phenotyping studies of knockout mice
Measurement: association by various assays depending on phenotype

Genes (241):
LIF, HSPA5, F3, PLCG2, IL18, ABI1, NME5, FGF16, PDGFA, NF1, TDG, CASP9, AP3B1, TSPAN12, THBS1, MRTFB, COL1A1, TIMP1, GRIP1, TBXT, CCM2, MYO18B, F2, TULP3, TP73,
SERPINC1, TGFB3, E2F5, WASF2, JAG1, SCG5, NOS3, F2R, SYK, GTF2IRD1, VWF, FLI1, RELB, WNK1, BIRC6, TNFRSF21, MIA3, PKP2, WNT7B, POR, NACA, F9, TCF21, C1GALT1C1, ATP7A,
ANKRD17, LATS2, HEG1, ITGA2B, CXCL12, CYP19A1, XIAP, RHBDF1, TGFB1, PRDM1, HOPX, TGFBR2, LPAR4, ADGRG6, F13A1, PROC, MUS81, USP18, FSHR, TEK, CASP8, FERMT3, FOXC2, TAB1, SUCO,
CBFB, HSF2, RSPO2, FLT4, EPHA3, FBLN1, UBE4B, GLRX3, ADGRA2, NFE2, TLL1, COL18A1, ALKBH1, TFPI, ITGA4, CLEC1B, IKBKB, INPP5D, FBN1, GFI1B, TNNT3, NTRK3, FBXL5, NFE2L2, FZD4,
HSPG2, RECK, C1GALT1, KDM2B, ITGB3, RHEB, SMG1, PLAT, BRAF, ARID4A, G3BP1, JAM3, PDGFRB, LLGL1, CXADR, PROS1, RB1CC1, KLF2, FANCA, VEGFA, FGA, CREBBP, HAND1, TAB2, CX3CR1,
ITGAV, COL4A3, ZNF385A, KIF27, LMF1, ABCA3, PKD1, F7, GRIN1, GPR4, SUFU, JUP, FES, ADM, FGG, PIK3CA, RTEL1, PSEN1, NPHS2, YBX1, IGF2R, MSI1, CACNA1C, APAF1, MED30,
CCR2, NDUFS4, PTGER4, GIT1, MAFB, PNPLA6, MAPK7, PILRA, ABCA1, COL2A1, FKBP1A, MMP10, SLIT3, CHD2, TBK1, INHA, ZFAND5, WT1, MGP, ANXA7, HDAC8, ULK4, CTNNB1, RUNX1, RAMP2,
TCF7L1, MLST8, LOX, FOXF1, HNRNPD, GGCX, ABCB4, PTPN9, DNM1L, PLG, TMSB4X, CXCR4, MMUT, AMHR2, COL4A1, GYS1, LATS1, FADD, ALPL, RELA, GNE, VKORC1, CRIM1, SLC23A2, LAMC1,
CYCS, PRDX6, FBXW7, ATOX1, NR1H3, TGFBR1, MAP2K4, TWIST1, IKBKG, NTF3, ENG, PTK2, CRHR1, ADAM17, HGF, SOCS7, FAIM, HDAC7, GTF2I, ITGA7, PSEN2, CEP41, MAN1A2, LYZ, F10,
PLOD3, LPCAT1, EPCAM, ITGB8, LAMA4, NOTCH1, EP300, KRT8, VEZF1, ESR1, FOXC1, ERG, TSC2, TWSG1, GAB1, LRP1

Gene list: internal hemorrhage
The presence of hemorrhage within the body. (Human Phenotype Ontology, HP_0011029)
Link: http://www.informatics.jax.org/searches/Phat.cgi?id=MP:0001634
